gephyrin clustering involved in postsynaptic density assembly
Xenopus tropicalis, Gene Ontology annotations

The clustering process in which gephyrin molecules are localized to distinct domains in the postsynaptic density as part of postsynaptic density assembly. Gephyrin is a component of the postsynaptic protein network of inhibitory synapses.

Identifier: GO:0097116
Parent terms: is a protein localization to synapse; part of postsynaptic density assembly
Aspect: biological process
Evidence codes: IBA biological aspect of ancestor

Genes annotated directly (3):
- nrxn1 (neurexin 1): involved in, IBA
- nrxn2 (neurexin 2): involved in, IBA
- nrxn3 (neurexin 3): involved in, IBA
